# tubulin deacetylase activity

Organism: Mus musculus
Source: Gene Ontology annotations
Aspect: molecular function
Evidence codes: IBA biological aspect of ancestor; IDA direct assay; IEA electronic annotation; IGI genetic interaction; IMP mutant phenotype; ISO sequence orthology; ISS sequence or structural similarity

Catalysis of the reaction: N-acetyl(alpha-tubulin) + H2O = alpha-tubulin + acetate.

Genes annotated directly (2):
- Sirt2 (sirtuin 2): enables, IMP PMID:24334550; ISS; ISO; IEA
- Hdac6 (histone deacetylase 6): enables, IDA PMID:12486003; IDA PMID:12606581; IMP (occurs in neuron) PMID:19457097; IDA PMID:19893491; 4 more

Identifier: GO:0042903
Parent terms: is a hydrolase activity, acting on carbon-nitrogen (but not peptide) bonds, in linear amides; is a protein lysine deacetylase activity
